# IL5

Organism: Mus musculus
Source: NetPath, Enrichment Map gene sets
Note: members projected from human orthologs

Genes (46):
Pik3cg, Pla2g4a, Raf1, Il5, Elk1, Ywhaz, Ptpn11, Il2rb, Crkl, Foxo3, Stat5a, Jun, Mapk14, Stat3, Unc119, Ctnnb1, Gsk3a, Cbl, Rack1, Bax, Socs1, Nfkb1, Hck, Grb2, Shc1,
Syk, Il5ra, Sdcbp, Alox5, Sos1, Hcls1, Nfkbia, Lyn, Jak1, Sox4, Dnm2, Prkcd, Gsk3b, Atf2, Stat1, Ptk2b, Hras, Rps6ka1, Rapgef1, Map2k2, Stat5b
